GO term: establishment of epithelial cell apical/basal polarity involved in camera-type eye morphogenesis
Species: Rattus norvegicus
Database: Gene Ontology annotations
Description: The specification and formation of the apicobasal polarity of an epithelial cell that contributes to the shaping of a camera-type eye.
Identifier: GO:0003412
Parent terms: is a establishment of epithelial cell apical/basal polarity; part of camera-type eye morphogenesis
Aspect: biological process
Evidence codes: ISO sequence orthology

Genes annotated directly (1):
- Fat1 (FAT atypical cadherin 1): involved in, ISO
